# regulation of carbohydrate catabolic process

Organism: Mus musculus
Source: Gene Ontology annotations
Aspect: biological process
Evidence codes: IEA electronic annotation; IMP mutant phenotype; ISO sequence orthology

Any process that modulates the frequency, rate, or extent of the chemical reactions and pathways resulting in the breakdown of carbohydrates.

Genes annotated directly (1):
- Scarb2 (scavenger receptor class B, member 2): involved in, IMP (has input glucosylceramide) PMID:18022370; IEA; ISO

Further genes annotated to more specific terms (79):
- Slc2a6 (solute carrier family 2 (facilitated glucose transporter), member 6)
- Phka1 (phosphorylase kinase alpha 1)
- Jmjd8 (jumonji domain containing 8)
- Esrrb (estrogen related receptor, beta)
- Trim63 (tripartite motif-containing 63)
- Ncor1 (nuclear receptor co-repressor 1)
- Pomc (pro-opiomelanocortin-alpha)
- Ifng (interferon gamma)
- Hsd11b1 (hydroxysteroid 11-beta dehydrogenase 1)
- Rptor (regulatory associated protein of MTOR, complex 1)
- Ier3 (immediate early response 3)
- Git1 (GIT ArfGAP 1)
- Pfkfb1 (6-phosphofructo-2-kinase/fructose-2,6-biphosphatase 1)
- Mir1a-2 (microRNA 1a-2)
- Phkb (phosphorylase kinase beta)
- Cbfa2t3 (CBFA2/RUNX1 translocation partner 3)
- Hif1a (hypoxia inducible factor 1, alpha subunit)
- Prkaa2 (protein kinase, AMP-activated, alpha 2 catalytic subunit)
- Flcn (folliculin)
- Ppp1cb (protein phosphatase 1 catalytic subunit beta)
- Trp53 (transformation related protein 53)
- Gpd1 (glycerol-3-phosphate dehydrogenase 1 (soluble))
- Igf1 (insulin-like growth factor 1)
- Ppp1r3d (protein phosphatase 1, regulatory subunit 3D)
- Ins2 (insulin II)
- Hdac4 (histone deacetylase 4)
- Mlst8 (MTOR associated protein, LST8 homolog (S. cerevisiae))
- Ppp1r3c (protein phosphatase 1, regulatory subunit 3C)
- Tigar (Trp53 induced glycolysis regulatory phosphatase)
- Il3 (interleukin 3)
- Ins1 (insulin I)
- Psen1 (presenilin 1)
- Sirt6 (sirtuin 6)
- Prkag1 (protein kinase, AMP-activated, gamma 1 non-catalytic subunit)
- Ppp1r3b (protein phosphatase 1, regulatory subunit 3B)
- Nupr1 (nuclear protein transcription regulator 1)
- Prxl2c (peroxiredoxin like 2C)
- Gapdhs (glyceraldehyde-3-phosphate dehydrogenase, spermatogenic)
- Mlxipl (MLX interacting protein-like)
- Stat3 (signal transducer and activator of transcription 3)
- Prkag3 (protein kinase, AMP-activated, gamma 3 non-catalytic subunit)
- Fbp1 (fructose bisphosphatase 1)
- Ep300 (E1A binding protein p300)
- Prkaca (protein kinase, cAMP dependent, catalytic, alpha)
- Prkaa1 (protein kinase, AMP-activated, alpha 1 catalytic subunit)
- Eif6 (eukaryotic translation initiation factor 6)
- Zbtb7a (zinc finger and BTB domain containing 7a)
- Ppp1ca (protein phosphatase 1 catalytic subunit alpha)
- Insr (insulin receptor)
- Ppara (peroxisome proliferator activated receptor alpha)
- Hmgb1 (high mobility group box 1)
- Myog (myogenin)
- Src (src proto-oncogene, non-receptor tyrosine kinase)
- Myc (Myc proto-oncogene, bHLH transcription factor)
- P2rx7 (purinergic receptor P2X, ligand-gated ion channel, 7)
- Mtch2 (mitochondrial carrier 2)
- Trex1 (three prime repair exonuclease 1)
- Ddit4 (DNA-damage-inducible transcript 4)
- Prkag2 (protein kinase, AMP-activated, gamma 2 non-catalytic subunit)
- Uchl1 (ubiquitin carboxy-terminal hydrolase L1)
- Ppp1r3e (protein phosphatase 1, regulatory subunit 3E)
- Phkg2 (phosphorylase kinase, gamma 2 (testis))
- Adcy10 (adenylate cyclase 10)
- Ppargc1a (peroxisome proliferative activated receptor, gamma, coactivator 1 alpha)
- Arnt (aryl hydrocarbon receptor nuclear translocator)
- Adra1b (adrenergic receptor, alpha 1b)
- Ogt (O-linked N-acetylglucosamine (GlcNAc) transferase (UDP-N-acetylglucosamine:polypeptide-N-acetylglucosaminyl transferase))
- App (amyloid beta precursor protein)
- Gck (glucokinase)
- Slc4a1 (solute carrier family 4 (anion exchanger), member 1)
- Mir1a-1 (microRNA 1a-1)
- Slc4a4 (solute carrier family 4 (anion exchanger), member 4)
- Ppp2ca (protein phosphatase 2 (formerly 2A), catalytic subunit, alpha isoform)
- Mtor (mechanistic target of rapamycin kinase)
- Zbtb20 (zinc finger and BTB domain containing 20)
- Actn3 (actinin alpha 3)
- Htr2a (5-hydroxytryptamine (serotonin) receptor 2A)
- Aldob (aldolase B, fructose-bisphosphate)
- Arl2 (ADP-ribosylation factor-like 2)

Identifier: GO:0043470
Parent terms: is a regulation of carbohydrate metabolic process; is a regulation of catabolic process
Regulates: regulates carbohydrate catabolic process
Child terms with annotated genes: regulation of glycogen catabolic process (15); regulation of glycolytic process (63); regulation of pentose-phosphate shunt (7)
